negative regulation of miRNA catabolic process
Bos taurus, Gene Ontology annotations

Any process that stops, prevents or reduces the frequency, rate or extent of miRNA catabolic process.

Identifier: GO:2000626
Synonyms: negative regulation of microRNA catabolic process
Parent terms: is a negative regulation of RNA catabolic process; is a regulation of miRNA catabolic process; is a negative regulation of miRNA metabolic process
Regulates: negatively regulates miRNA catabolic process
Aspect: biological process
Evidence codes: IEA electronic annotation; ISS sequence or structural similarity

Genes annotated directly (2):
- QKI (QKI, KH domain containing RNA binding): involved in, ISS
- TENT2 (terminal nucleotidyltransferase 2): involved in, ISS; IEA
